Organism: Homo sapiens
Source: Gene Ontology annotations
Aspect: biological process
Evidence codes: IDA direct assay

Genes annotated directly (2):
- TOPBP1 (DNA topoisomerase II binding protein 1): involved in, IDA PMID:37165191; IDA PMID:37316668
- CIP2A (cellular inhibitor of PP2A): involved in, IDA PMID:37165191; IDA PMID:37316668

GO term: broken chromosome clustering
The process of bringing together chromosomes fragments resulting from DNA damage. Broken chromosome tethering during mitosis ensures clustered segregation of the fragments to a single daughter cell nucleus, facilitating re-ligation with limited chromosome scattering and loss and enhancing genome integrity.
Identifier: GO:0141112
Parent terms: is a chromosome organization; part of DNA damage response
